GO term: MutSalpha complex
Species: Dictyostelium discoideum
Database: Gene Ontology annotations
Description: A heterodimer involved in the recognition and repair of base-base and small insertion/deletion mismatches. In human the complex consists of two subunits, MSH2 and MSH6.
Identifier: GO:0032301
Synonyms: MSH2/MSH6 complex
Parent terms: is a mismatch repair complex; is a nuclear protein-containing complex
Aspect: cellular component
Evidence codes: IBA biological aspect of ancestor; ISS sequence or structural similarity

Genes annotated directly (4):
- msh2 (DNA mismatch repair protein): part of, ISS; IBA
- msh3 (DNA mismatch repair protein): part of, IBA
- msh4 (DNA mismatch repair protein): part of, IBA
- msh6 (DNA mismatch repair protein): part of, ISS; IBA
